Stormorken syndrome
Mus musculus, Alliance of Genome Resources disease annotations

A blood platelet disease characterized by thrombocytopathy, thrombocytopenia, mild anemia, asplenia, tubular aggregate myopathy, miosis, headache, and ichthyosis. It has material basis in heterozygous mutation in the STM1 gene on chromosome 11p15. It has an autosomal dominant inheritance pattern.

Identifier: DOID:0060354
Synonyms: thrombocytopathy, asplenia, and miosis
Parent terms: is a autosomal dominant disease; is a ichthyosis; is a blood platelet disease; is a syndrome; is a dyslexia; is a migraine; is a Miosis
Evidence codes: IEA electronic annotation; TAS traceable author statement

Associated genes (2):
- Stim1 (stromal interaction molecule 1): implicated via orthology, IEA based on STIM1 (Hsa) | implicated, TAS (Stim1<tm3Ics>) PMID:34359900; TAS (Stim1<tm3Ics>) PMID:30576443
- Orai1 (ORAI calcium release-activated calcium modulator 1): implicated, TAS (Orai1<em1Ics>) PMID:39594579
